JUND (part 3 of 4)
Homo sapiens, Harmonizome dataset ENCODE Transcription Factor Targets

jun D proto-oncogene. The protein encoded by this intronless gene is a member of the JUN family, and a functional component of the AP1 transcription factor complex. This protein has been proposed to protect cells from p53-dependent senescence and apoptosis. Alternative translation initiation site usage results in the production of different isoforms (PMID:12105216). [provided by RefSeq, Nov 2013] (NCBI Entrez Gene Database, 3727)

Link: http://www.ncbi.nlm.nih.gov/gene/3727
Set type: transcription factor
Association: target gene-transcription factor associations by binding of transcription factor near transcription start site of gene
Measurement: transcription factor DNA-binding by ChIP-seq

Genes, continued:
H3C11 H3C12 H3C13 H3C14 H3C15 H3C2 H3C3 H3C4 H3C6 H3C7 H3C8 H3P6 H4C1 H4C11 H4C12 H4C13 H4C14 H4C15 H4C16 H4C2 H4C3 H4C4 H4C5 H4C6 H4C8
H4C9 H6PD HAAO HABP2 HABP4 HACD1 HACD2 HACD3 HACD4 HACE1 HACL1 HACL2 HADH HADHA HADHB HAGH HAGHL HAL HAMP HAND1 HAO2 HAP1 HAPLN1 HAPLN2 HAPLN3
HAPLN4 HAPSTR1 HAR1A HAR1B HARBI1 HARS1 HARS2 HAS1 HAS2 HAS2-AS1 HAS3 HASPIN HAT1 HAUS1 HAUS2 HAUS3 HAUS4 HAUS5 HAUS6 HAUS7 HAUS8 HAVCR1 HAX1 HBA1 HBA2
HBB HBBP1 HBD HBE1 HBEGF HBG2 HBP1 HBQ1 HBS1L HBZ HCCS HCFC1 HCFC1R1 HCFC2 HCG11 HCG18 HCG25 HCK HCLS1 HCN1 HCN2 HCN3 HCN4 HCRT HCRTR1
HCRTR2 HCST HDAC1 HDAC10 HDAC11 HDAC2 HDAC3 HDAC4 HDAC5 HDAC6 HDAC7 HDAC8 HDDC2 HDDC3 HDGF HDGFL2 HDGFL3 HDHD2 HDHD3 HDHD5-AS1 HDIP1 HDLBP HDX HEATR1 HEATR3
HEATR4 HEATR5A HEATR5B HEATR6 HEBP1 HEBP2 HECA HECTD1 HECTD2 HECTD3 HECTD4 HECW1 HECW2 HEG1 HELB HELLS HELQ HELT HELZ HELZ2 HEMGN HEMK1 HEMK2 HENMT1 HEPACAM
HEPACAM2 HEPH HERC1 HERC2 HERC2P2 HERC2P3 HERC2P7 HERC2P9 HERC3 HERC4 HERC5 HERC6 HERPUD1 HERPUD2 HES1 HES2 HES3 HES4 HES5 HES6 HES7 HESX1 HEXA HEXA-AS1 HEXB
HEXD HEXIM1 HEXIM2 HEY1 HEY2 HEYL HFE HFM1 HGD HGFAC HGH1 HGS HGSNAT HHAT HHATL HHEX HHIP HHIPL1 HHIPL2 HIBADH HIBCH HIC1 HIC2 HID1 HIF1A
HIF1AN HIGD1A HIGD1B HIGD2A HIGD2B HIKESHI HILPDA HINFP HINT1 HINT2 HINT3 HIP1 HIP1R HIPK1 HIPK2 HIPK3 HIRA HIRIP3 HIVEP1 HIVEP2 HIVEP3 HJURP HJV HK1 HK2
HKDC1 HLA-A HLA-DMA HLA-DMB HLA-DPB2 HLA-DQA1 HLA-DQB1 HLA-DRB5 HLA-E HLA-G HLA-H HLA-L HLCS HLF HLTF HLX HM13 HMBOX1 HMBS HMCES HMCN1 HMG20A HMG20B HMGA1 HMGA2
HMGB1 HMGB2 HMGB3 HMGCL HMGCLL1 HMGCR HMGCS1 HMGCS2 HMGN1 HMGN2 HMGN3 HMGN4 HMGN5 HMGXB3 HMGXB4 HMMR HMOX1 HMOX2 HMSD HMX1 HMX3 HNF1A HNF1A-AS1 HNF1B HNF4A
HNMT HNRNPA0 HNRNPA1 HNRNPA1L2 HNRNPA1P10 HNRNPA2B1 HNRNPA3 HNRNPAB HNRNPC HNRNPD HNRNPDL HNRNPF HNRNPH1 HNRNPH2 HNRNPH3 HNRNPK HNRNPL HNRNPLL HNRNPM HNRNPR HNRNPU HNRNPUL1 HNRNPUL2 HNRNPUL2-BSCL2 HOATZ
HOMER1 HOMER2 HOMER3 HOMEZ HOOK1 HOOK2 HOOK3 HORMAD2 HOTAIRM1 HOXA1 HOXA10 HOXA10-HOXA9 HOXA11 HOXA11-AS HOXA2 HOXA4 HOXA5 HOXB13 HOXB2 HOXB4 HOXB5 HOXB6 HOXB7 HOXB8 HOXB9
HOXC10 HOXC12 HOXC13 HOXC4 HOXC5 HOXC6 HOXC9 HOXD1 HOXD10 HOXD11 HOXD13 HOXD4 HOXD8 HP HP1BP3 HPCA HPCAL1 HPCAL4 HPD HPDL HPF1 HPGD HPGDS HPN HPR
HPRT1 HPS1 HPS3 HPS4 HPS5 HPS6 HPSE HPSE2 HPX HR HRAS HRC HRCT1 HRG HRH1 HRH2 HRH3 HRK HROB HS1BP3 HS2ST1 HS3ST1 HS3ST2 HS3ST3A1 HS3ST3B1
HS3ST4 HS6ST1 HS6ST3 HSBP1 HSBP1L1 HSCB HSD11B1L HSD11B2 HSD17B1 HSD17B10 HSD17B11 HSD17B12 HSD17B14 HSD17B2 HSD17B4 HSD17B6 HSD17B7 HSD17B7P2 HSD3B7 HSDL1 HSDL2 HSF1 HSF2 HSF2BP HSF4
HSFY1P1 HSP90AA1 HSP90AB1 HSP90AB3P HSP90AB4P HSP90B1 HSPA12A HSPA12B HSPA13 HSPA14 HSPA1B HSPA1L HSPA2 HSPA4 HSPA4L HSPA5 HSPA6 HSPA7 HSPA8 HSPA9 HSPB1 HSPB2 HSPB2-C11orf52 HSPB3 HSPB6
HSPB8 HSPB9 HSPBAP1 HSPBP1 HSPD1 HSPE1 HSPE1-MOB4 HSPG2 HSPH1 HTATIP2 HTATSF1 HTR1A HTR1B HTR1D HTR1E HTR2C HTR3A HTR3C HTR5A HTR7 HTR7P1 HTRA2 HTRA3 HTRA4 HTT
HTT-AS HULC HUNK HUS1 HUS1B HUWE1 HVCN1 HYAL2 HYAL3 HYCC1 HYCC2 HYDIN HYI HYKK HYMAI HYOU1 HYPK IAH1 IARS1 IARS2 IBA57 IBTK ICA1 ICA1L ICAM1
ICAM3 ICAM4 ICAM5 ICE1 ICE2 ICMT ICOSLG ID1 ID2 ID3 ID4 IDE IDH1 IDH2 IDH3A IDH3B IDH3G IDI1 IDI2-AS1 IDNK IDO1 IDO2 IDS IDUA IER2
IER3 IER3IP1 IER5 IER5L IFFO1 IFFO2 IFI16 IFI27 IFI27L1 IFI27L2 IFI30 IFI35 IFI44 IFI6 IFIH1 IFIT1 IFIT2 IFIT3 IFIT5 IFITM1 IFITM10 IFITM2 IFITM3 IFITM5 IFNA10
IFNA4 IFNAR1 IFNAR2 IFNG IFNGR1 IFNGR2 IFNLR1 IFRD1 IFRD2 IFT122 IFT140 IFT172 IFT20 IFT22 IFT25 IFT27 IFT38 IFT43 IFT46 IFT52 IFT57 IFT74 IFT80 IFT81 IFT88
IFTAP IGBP1 IGDCC3 IGDCC4 IGF1 IGF1R IGF2-AS IGF2BP1 IGF2BP2 IGF2BP2-AS1 IGF2BP3 IGF2R IGFBP1 IGFBP2 IGFBP3 IGFBP4 IGFBP5 IGFBP6 IGFBPL1 IGFL1 IGFL4 IGFLR1 IGFN1 IGHMBP2 IGSF1
IGSF21 IGSF22 IGSF23 IGSF3 IGSF8 IGSF9 IGSF9B IHH IK IKBIP IKBKB IKBKE IKBKG IKZF1 IKZF2 IKZF3 IKZF4 IKZF5 IL10 IL10RA IL10RB IL11 IL11RA IL12A IL12B
IL12RB1 IL13RA1 IL13RA2 IL15 IL15RA IL17B IL17C IL17D IL17RA IL17RB IL17RC IL17RD IL17RE IL17REL IL18 IL18BP IL18R1 IL18RAP IL1A IL1R1 IL1R2 IL1RAP IL1RAPL2 IL1RN IL20
IL20RA IL20RB IL21 IL21R IL23A IL24 IL27 IL27RA IL2RA IL2RB IL2RG IL31RA IL32 IL36A IL36B IL38 IL4 IL40 IL4I1 IL4R IL5RA IL6 IL6R IL6ST IL7
IL7R ILDR2 ILF2 ILF3 ILK ILKAP ILRUN IMMP1L IMMP2L IMMT IMP3 IMP4 IMPA1 IMPA2 IMPACT IMPDH1 IMPDH2 INAFM1 INAVA INCA1 INCENP INF2 ING1 ING2 ING3
ING4 ING5 INHA INHBB INHBE INIP INKA1 INKA2 INMT INMT-MINDY4 INO80 INO80B INO80B-WBP1 INO80C INO80D INO80E INPP1 INPP4A INPP5A INPP5B INPP5D INPP5E INPP5F INPP5J INPP5K
INPPL1 INSIG1 INSIG2 INSL4 INSL6 INSM2 INSR INSRR INSYN1 INSYN2A INSYN2B INTS1 INTS10 INTS11 INTS12 INTS13 INTS15 INTS2 INTS3 INTS4 INTS4P1 INTS4P2 INTS5 INTS6 INTS6L
INTS7 INTS8 INTS9 INTU INVS IP6K1 IP6K2 IP6K3 IPCEF1 IPMK IPO11 IPO13 IPO4 IPO5 IPO7 IPO8 IPO9 IPPK IQCB1 IQCC IQCE IQCF1 IQCF2 IQCF4P IQCH
IQCK IQCN IQGAP1 IQGAP2 IQGAP3 IQSEC1 IQSEC3 IQUB IRAG1-AS1 IRAG2 IRAK1 IRAK1BP1 IRAK2 IRAK3 IRAK4 IREB2 IRF1 IRF2 IRF2BP1 IRF2BP2 IRF2BPL IRF3 IRF4 IRF5 IRF6
IRF7 IRF9 IRGM IRGQ IRS1 IRS2 IRX1 IRX2 IRX2-DT IRX3 IRX4 IRX5 IRX6 ISCA1 ISCA2 ISCU ISG15 ISG20 ISG20L2 ISL1 ISL2 ISLR ISLR2 ISM1 ISM2
ISOC1 ISOC2 IST1 ISX ISY1 ISY1-RAB43 ISYNA1 ITCH ITFG1 ITFG2 ITGA1 ITGA10 ITGA11 ITGA2 ITGA2B ITGA3 ITGA4 ITGA5 ITGA6 ITGA7 ITGA8 ITGA9 ITGAE ITGAL ITGAM
ITGAV ITGAX ITGB1 ITGB1BP1 ITGB1BP2 ITGB2 ITGB3 ITGB3BP ITGB4 ITGB5 ITGB8 ITIH1 ITIH3 ITIH4 ITLN1 ITLN2 ITM2A ITM2B ITM2C ITPA ITPK1 ITPK1-AS1 ITPKA ITPKC ITPR1
ITPR2 ITPR3 ITPRIP ITPRIPL1 ITPRIPL2 ITSN1 ITSN2 IVNS1ABP IWS1 IZUMO1 IZUMO2 IZUMO4 JADE1 JADE2 JADE3 JAG1 JAG2 JAGN1 JAK1 JAK2 JAKMIP1 JAKMIP2 JAKMIP3 JAM2 JAML
JARID2 JAZF1 JCAD JDP2 JHY JKAMP JMJD1C JMJD4 JMJD6 JMJD7 JMJD7-PLA2G4B JMJD8 JMY JOSD1 JOSD2 JPH1 JPH2 JPH3 JPH4 JPT1 JPT2 JPX JRK JRKL JTB
JUN JUNB JUND JUP KAAG1 KANK1 KANK2 KANK3 KANSL1L KANSL2 KANSL3 KARS1 KASH5 KAT14 KAT2A KAT2B KAT5 KAT6A KAT6B KAT7 KAT8 KATNA1 KATNAL1 KATNAL2 KATNB1
KATNBL1 KATNIP KAZALD1 KAZN KBTBD11 KBTBD12 KBTBD13 KBTBD2 KBTBD3 KBTBD4 KBTBD6 KBTBD7 KBTBD8 KCMF1 KCNA1 KCNA2 KCNA5 KCNA7 KCNAB2 KCNB1 KCNB2 KCNC1 KCNC2 KCNC3 KCNC4
KCND1 KCND2 KCNE1 KCNE2 KCNF1 KCNG1 KCNG3 KCNH1 KCNH2 KCNH4 KCNH5 KCNH6 KCNH7 KCNH8 KCNIP2 KCNIP4 KCNJ11 KCNJ12 KCNJ13 KCNJ16 KCNJ18 KCNJ2 KCNJ4 KCNJ5 KCNJ6
KCNJ8 KCNK1 KCNK12 KCNK13 KCNK15 KCNK2 KCNK4 KCNK5 KCNK6 KCNMB2 KCNMB3 KCNMB4 KCNN1 KCNN2 KCNN3 KCNN4 KCNQ1OT1 KCNQ2 KCNQ3 KCNQ5 KCNRG KCNS1 KCNS2 KCNS3 KCNT1
KCNT2 KCNV1 KCTD10 KCTD11 KCTD12 KCTD13 KCTD14 KCTD15 KCTD16 KCTD18 KCTD19 KCTD2 KCTD20 KCTD21 KCTD3 KCTD5 KCTD6 KCTD7 KCTD8 KCTD9 KDELR1 KDELR2 KDELR3 KDF1 KDM1A
KDM1B KDM2A KDM2B KDM3A KDM3B KDM4A KDM4B KDM4C KDM4D KDM5A KDM5B KDM5C KDM5D KDM6A KDM6B KDM7A KDM8 KDR KDSR KEAP1 KEL KGD4 KHDC1 KHDC1L KHDC4
KHDRBS1 KHDRBS2 KHDRBS3 KHK KHNYN KHSRP KIAA0040 KIAA0232 KIAA0319 KIAA0319L KIAA0513 KIAA0586 KIAA0753 KIAA0825 KIAA0930 KIAA1143 KIAA1191 KIAA1217 KIAA1328 KIAA1549 KIAA1586 KIAA1614 KIAA1671 KIAA1958 KIAA2013
KICS2 KIDINS220 KIF11 KIF12 KIF13A KIF13B KIF14 KIF15 KIF16B KIF17 KIF18A KIF18B KIF19 KIF1A KIF1B KIF1C KIF20A KIF20B KIF21A KIF21B KIF22 KIF23 KIF24 KIF25 KIF26A
KIF26B KIF27 KIF2A KIF2C KIF3A KIF3B KIF3C KIF4A KIF5A KIF5B KIF5C KIF6 KIF7 KIF9 KIFAP3 KIFBP KIFC1 KIFC2 KIFC3 KIN KIR2DL1 KIRREL1 KIRREL2 KIRREL3-AS3 KISS1R
KIT KITLG KIZ KLB KLC1 KLC2 KLC3 KLC4 KLF1 KLF10 KLF11 KLF12 KLF13 KLF14 KLF15 KLF16 KLF2 KLF3 KLF4 KLF5 KLF6 KLF7 KLF9 KLHDC1 KLHDC10
KLHDC2 KLHDC3 KLHDC4 KLHDC7A KLHDC8B KLHDC9 KLHL1 KLHL10 KLHL11 KLHL12 KLHL15 KLHL17 KLHL18 KLHL2 KLHL20 KLHL21 KLHL22 KLHL23 KLHL24 KLHL25 KLHL26 KLHL27 KLHL28 KLHL29 KLHL3
KLHL30 KLHL31 KLHL32 KLHL33 KLHL35 KLHL36 KLHL4 KLHL40 KLHL41 KLHL42 KLHL5 KLHL6 KLHL7 KLHL8 KLHL9 KLK1 KLK10 KLK12 KLK13 KLK4 KLK5 KLK6 KLK8 KLKP1 KLLN
KLRB1 KLRC2 KLRC3 KLRC4 KLRC4-KLRK1 KLRG1 KLRG2 KMO KMT2A KMT2C KMT2D KMT2E KNDC1 KNL1 KNOP1 KNSTRN KNTC1 KPNA1 KPNA2 KPNA3 KPNA4 KPNA5 KPNA6 KPNA7 KPNB1
KPTN KRABD3 KRABD4 KRAS KRCC1 KREMEN1 KREMEN2 KRI1 KRIT1 KRR1 KRT10 KRT13 KRT16 KRT17 KRT18 KRT19 KRT20 KRT28 KRT3 KRT33A KRT33B KRT34 KRT38 KRT42P KRT5
KRT7 KRT71 KRT77 KRT79 KRT8 KRT80 KRTAP10-11 KRTAP10-12 KRTAP10-2 KRTAP10-4 KRTAP10-5 KRTAP10-6 KRTAP10-7 KRTAP19-3 KRTAP19-5 KRTAP19-6 KRTAP2-4 KRTAP20-3 KRTAP21-3 KRTAP27-1 KRTAP3-1 KRTAP3-2 KRTAP4-6 KRTAP4-9 KRTAP5-1
KRTAP5-10 KRTAP5-11 KRTAP5-4 KRTAP5-5 KRTAP5-6 KRTAP5-7 KRTAP7-1 KRTCAP2 KRTCAP3 KSR1 KSR2 KTI12 KTN1 KTN1-AS1 KXD1 KY KYAT1 KYAT3 L1CAM L1TD1 L2HGDH L3HYPDH L3MBTL1 L3MBTL2 L3MBTL3
LACC1 LACTB LACTB2 LACTBL1 LAD1 LAG3 LAGE3 LAMA1 LAMA2 LAMA3 LAMA4 LAMA5 LAMB1 LAMB2 LAMB3 LAMC1 LAMC2 LAMC3 LAMP1 LAMP2 LAMP3 LAMP5 LAMTOR1 LAMTOR2 LAMTOR3
LAMTOR4 LAMTOR5 LANCL1 LANCL2 LAP3 LAPTM4A LAPTM4B LAPTM5 LARGE1 LARGE2 LARP1 LARP1B LARP4 LARP6 LARP7 LARS1 LARS2 LAS1L LASP1 LAT2 LATS1 LATS2 LAX1 LAYN LBH
LBR LBX2 LCA5 LCA5L LCAT LCK LCLAT1 LCMT1 LCMT2 LCN15 LCN2 LCN8 LCN9 LCNL1 LCOR LCORL LCP1 LCP2 LCTL LDAH LDB1 LDB2 LDB3 LDHA LDHAL6A
LDHB LDHC LDHD LDLR LDLRAD1 LDLRAD3 LDLRAP1 LDOC1 LEAP2 LEF1 LEFTY1 LEKR1 LEMD2 LEMD3 LENEP LENG1 LENG8 LENG9 LEO1 LEPR LEPROT LEPROTL1 LETM1 LETM2 LETMD1
LFNG LGALS1 LGALS12 LGALS3 LGALS3BP LGALS7 LGALS7B LGALS8 LGALS8-AS1 LGALSL LGI3 LGI4 LGMN LGR4 LGR5 LGR6 LGSN LHB LHCGR LHFPL2 LHFPL4 LHFPL5 LHFPL6 LHPP LHX1
LHX2 LHX3 LHX4 LHX5 LHX6 LHX9 LIAS LIAT1 LIF LIG1 LIG3 LIG4 LILRA2 LILRB1 LIMA1 LIMCH1 LIMD1 LIMD2 LIME1 LIMK1 LIMK2 LIMS1 LIMS3 LIMS3-LOC440895 LIMS4
LIN28A LIN28B LIN37 LIN52 LIN54 LIN7A LIN7B LIN7C LIN9 LINC00028 LINC00052 LINC00092 LINC00102 LINC00111 LINC00112 LINC00114 LINC00115 LINC00160 LINC00161 LINC00173 LINC00184 LINC00189 LINC00200 LINC00207 LINC00208
LINC00221 LINC00222 LINC00226 LINC00229 LINC00235 LINC00239 LINC00240 LINC00242 LINC00244 LINC00251 LINC00254 LINC00261 LINC00265 LINC00273 LINC00303 LINC00311 LINC00313 LINC00324 LINC00336 LINC00339 LINC00426 LINC00460 LINC00466 LINC00467 LINC00469
LINC00470 LINC00471 LINC00472 LINC00473 LINC00474 LINC00475 LINC00479 LINC00482 LINC00485 LINC00486 LINC00494 LINC00518 LINC00520 LINC00523 LINC00525 LINC00526 LINC00574 LINC00596 LINC00597 LINC00612 LINC00652 LINC00862 LINC01011 LINC01121 LINC01194
LINC01465 LINC01546 LINC01547 LINC01550 LINC01551 LINC01554 LINC01555 LINC01558 LINC01559 LINC01588 LINC01600 LINC01618 LINC01621 LINC01630 LINC01816 LINC02145 LINC02167 LINC02210 LINC02249 LINC02693 LINC02694 LINC02716 LINC02817 LINC02860 LINC02870
LINC02872 LINC02875 LINC02878 LINC02897 LINC02901 LINC02908 LINC02909 LINC02913 LINC02915 LINC03033 LINC03040 LINC03042 LINGO1 LINS1 LIPC LIPG LIPH LIPT1 LIPT2 LITAF LIX1 LIX1L LKAAEAR1 LLGL1 LLGL2
LLPH LMAN1 LMAN2 LMAN2L LMBR1 LMBR1L LMBRD1 LMBRD2 LMCD1 LMF1 LMF2 LMLN LMNA LMNB1 LMNB2 LMNTD1 LMNTD2 LMO1 LMO2 LMO4 LMO7 LMOD1 LMTK1 LMTK2 LMTK3
LMX1B LNP1 LNPEP LNPK LNX1 LNX2 LOC100093631 LOC100126784 LOC100128076 LOC100128164 LOC100128239 LOC100128288 LOC100128361 LOC100128398 LOC100128531 LOC100128593 LOC100128682 LOC100128993 LOC100129034 LOC100129046 LOC100129083 LOC100129148 LOC100129361 LOC100129518 LOC100129520
LOC100129620 LOC100129917 LOC100129931 LOC100130093 LOC100130238 LOC100130264 LOC100130298 LOC100130417 LOC100130451 LOC100130452 LOC100130691 LOC100130700 LOC100130880 LOC100130950 LOC100130987 LOC100130992 LOC100131289 LOC100131347 LOC100131496 LOC100131564 LOC100131655 LOC100131691 LOC100132111 LOC100132215 LOC100132352
LOC100132356 LOC100132891 LOC100133091 LOC100133315 LOC100133920 LOC100134368 LOC100134868 LOC100190940 LOC100190986 LOC100192426 LOC100240734 LOC100240735 LOC100268168 LOC100270746 LOC100270804 LOC100271832 LOC100272216 LOC100272217 LOC100286922 LOC100287010 LOC100287015 LOC100287036 LOC100287042 LOC100287632 LOC100287792
LOC100287944 LOC100288069 LOC100288181 LOC100288748 LOC100288778 LOC100288842 LOC100288846 LOC100288911 LOC100288974 LOC100289230 LOC100289361 LOC100289473 LOC100289495 LOC100289511 LOC100289561 LOC100289650 LOC100294362 LOC100379224 LOC100422737 LOC100499194 LOC100499484 LOC100499489 LOC100500773 LOC100505478 LOC100505549
LOC100505622 LOC100505658 LOC100505666 LOC100505715 LOC100505782 LOC100505795 LOC100506023 LOC100506083 LOC100506178 LOC100506207 LOC100506368 LOC100506393 LOC100506469 LOC100506474 LOC100506548 LOC100506713 LOC100506746 LOC100506801 LOC100506804 LOC100506844 LOC100506990 LOC100507053 LOC100507140 LOC100507156 LOC100507194
LOC100507217 LOC100507250 LOC100507346 LOC100507351 LOC100507373 LOC100507377 LOC100507424 LOC100507462 LOC100507501 LOC100507557 LOC100507564 LOC100507577 LOC100507600 LOC100507634 LOC100630918 LOC100630923 LOC100652768 LOC113230 LOC143666 LOC145474 LOC145783 LOC145837 LOC146481 LOC146513 LOC148413
LOC148696 LOC148709 LOC149950 LOC150776 LOC151174 LOC151484 LOC152225 LOC153684 LOC154761 LOC154872 LOC155060 LOC157273 LOC200726 LOC220729 LOC256880 LOC257396 LOC283194 LOC283332 LOC283335 LOC283693 LOC283731 LOC283856 LOC283922 LOC284009 LOC284023
LOC284080 LOC284344 LOC284395 LOC284412 LOC284632 LOC284648 LOC284788 LOC284798 LOC284837 LOC284865 LOC284950 LOC285000 LOC285074 LOC285484 LOC285626 LOC285740 LOC285819 LOC285847 LOC286059 LOC286189 LOC286190 LOC286238 LOC286359 LOC286367 LOC339529
LOC339593 LOC339803 LOC339807 LOC339874 LOC344967 LOC374443 LOC375196 LOC388242 LOC388553 LOC389033 LOC389247 LOC389332 LOC389705 LOC389765 LOC389906 LOC391322 LOC392232 LOC399715 LOC399815 LOC400548 LOC400620 LOC400654 LOC400655 LOC400927 LOC400940
LOC401052 LOC401320 LOC401463 LOC439994 LOC440028 LOC440117 LOC440173 LOC440300 LOC440434 LOC440461 LOC440600 LOC440700 LOC440910 LOC441204 LOC441242 LOC441455 LOC441601 LOC441666 LOC554206 LOC554223 LOC574538 LOC606724 LOC613037 LOC613038 LOC63930
LOC641367 LOC641746 LOC642236 LOC642361 LOC642846 LOC642852 LOC643201 LOC643339 LOC643387 LOC643441 LOC643542 LOC643770 LOC643802 LOC643923 LOC644145 LOC644172 LOC644189 LOC644656 LOC644936 LOC644961 LOC645166 LOC645434 LOC645513 LOC645752 LOC646471
LOC646626 LOC646762 LOC646862 LOC646903 LOC646938 LOC646999 LOC647323 LOC648691 LOC648987 LOC652276 LOC653486 LOC653653 LOC654342 LOC727710 LOC728024 LOC728084 LOC728175 LOC728323 LOC728392 LOC728554 LOC728613 LOC728730 LOC728739 LOC728743 LOC728752
LOC728819 LOC729506 LOC729609 LOC729739 LOC729911 LOC729950 LOC729970 LOC730101 LOC730102 LOC730159 LOC730668 LOC731424 LOC81691 LOC91450 LOC93622 LOH12CR2 LONP1 LONP2 LONRF1 LONRF2 LONRF3 LOX LOXHD1 LOXL1 LOXL2
LOXL3 LOXL4 LPA LPAL2 LPAR1 LPAR2 LPAR3 LPAR5 LPAR6 LPCAT1 LPCAT2 LPCAT3 LPCAT4 LPGAT1 LPIN1 LPIN2 LPIN3 LPL LPP LPP-AS2 LPXN LRAT LRATD1 LRATD2 LRBA
LRCH1 LRCH3 LRCH4 LRFN2 LRFN3 LRFN4 LRFN5 LRG1 LRGUK LRIF1 LRIG1 LRIG2 LRIG3 LRIT1 LRP1 LRP10 LRP11 LRP12 LRP1B LRP2 LRP3 LRP4 LRP5 LRP6 LRP8
LRPAP1 LRPPRC LRR1 LRRC1 LRRC10 LRRC10B LRRC14 LRRC15 LRRC2 LRRC20 LRRC23 LRRC24 LRRC26 LRRC27 LRRC28 LRRC3 LRRC34 LRRC36 LRRC37A3 LRRC3B LRRC3C LRRC4 LRRC40 LRRC41 LRRC42
LRRC43 LRRC45 LRRC46 LRRC47 LRRC49 LRRC4C LRRC52 LRRC56 LRRC57 LRRC58 LRRC59 LRRC61 LRRC71 LRRC73 LRRC75A LRRC75B LRRC8A LRRC8B LRRC8C LRRC8C-DT LRRC8D LRRC8E LRRCC1 LRRFIP1 LRRFIP2
LRRIQ3 LRRK1 LRRK2 LRRN1 LRRN3 LRRN4 LRRN4CL LRRTM1 LRRTM2 LRRTM3 LRRTM4 LRSAM1 LRTM1 LRTOMT LRWD1 LSG1 LSM1 LSM10 LSM11 LSM12 LSM14A LSM14B LSM2 LSM3 LSM4
LSM5 LSM6 LSM7 LSMEM1 LSP1 LSR LSS LTA LTA4H LTAP1 LTB LTB4R2 LTBP1 LTBP2 LTBP3 LTBP4 LTBR LTK LTN1 LTO1 LTV1 LUC7L LUC7L2 LUC7L3 LURAP1
LURAP1L LUZP1 LUZP2 LUZP6 LXN LY6D LY6E LY6E-DT LY6G6C LY6K LY6S-AS1 LY75 LY75-CD302 LY9 LY96 LYAR LYG2 LYL1 LYN LYNX1 LYPD1 LYPD3 LYPD4 LYPD6B LYPD8
LYPLA1 LYPLA2 LYPLAL1 LYRM1 LYRM2 LYRM4 LYRM7 LYRM9 LYSMD1 LYSMD2 LYSMD3 LYSMD4 LYST LYVE1 LYZ LYZL1 LYZL6 LZIC LZTFL1 LZTR1 LZTS1 LZTS2 LZTS3 M1AP M6PR
MAB21L1 MAB21L2 MAB21L3 MAB21L4 MACC1 MACF1 MACIR MACROD1 MACROD2-AS1 MACROH2A1 MACROH2A2 MAD1L1 MAD2L1 MAD2L1BP MAD2L2 MADCAM1 MADD MAEA MAF MAF1 MAFA MAFB MAFF MAFG MAFG-AS1
MAFK MAG MAGEA1 MAGEA12 MAGEA8 MAGEB2 MAGEC1 MAGEC2 MAGED1 MAGED2 MAGED4 MAGED4B MAGEF1 MAGEH1 MAGEL2 MAGI1 MAGI2 MAGI2-AS3 MAGI3 MAGIX MAGOH MAGOHB MAGT1 MAIP1 MAJIN
MAK MAK16 MAL2 MALAT1 MALL MALSU1 MALT1 MAMDC2 MAMDC4 MAML1 MAML2 MAML3 MAMLD1 MAMSTR MAN1A1 MAN1A2 MAN1B1 MAN1C1 MAN2A1 MAN2A2 MAN2B1 MAN2B2 MAN2C1 MANBA MANBAL
MANEA MANEAL MANF MANSC1 MANSC4 MAOA MAOB MAP10 MAP1A MAP1B MAP1LC3A MAP1LC3B MAP1LC3B2 MAP1LC3C MAP1S MAP2 MAP2K1 MAP2K2 MAP2K3 MAP2K4 MAP2K5 MAP2K6 MAP2K7 MAP3K1 MAP3K10
MAP3K11 MAP3K12 MAP3K13 MAP3K14 MAP3K19 MAP3K3 MAP3K4 MAP3K5 MAP3K6 MAP3K7 MAP3K7CL MAP3K8 MAP3K9 MAP4 MAP4K1 MAP4K2 MAP4K3 MAP4K4 MAP4K5 MAP6 MAP6D1 MAP7 MAP7D1 MAP9 MAPDA
MAPK1 MAPK10 MAPK11 MAPK12 MAPK13 MAPK14 MAPK15 MAPK1IP1L MAPK3 MAPK6 MAPK7 MAPK8 MAPK8IP1 MAPK8IP2 MAPK8IP3 MAPK9 MAPKAP1 MAPKAPK2 MAPKAPK3 MAPKAPK5 MAPKAPK5-AS1 MAPKBP1 MAPRE1 MAPRE2 MAPRE3
MAPT MARCHF1 MARCHF10 MARCHF11 MARCHF2 MARCHF3 MARCHF4 MARCHF5 MARCHF6 MARCHF7 MARCHF8 MARCHF9 MARCKS MARCKSL1 MARF1 MARK1 MARK2 MARK2P9 MARK3 MARK4 MARS1 MARS2 MARVELD1 MARVELD2 MARVELD3
MASP1 MASP2 MAST1 MAST2 MAST3 MAST4 MASTL MAT1A MAT2A MAT2B MATCAP1 MATCAP2 MATK MATN1 MATN2 MATN3 MATN4 MATR3 MAU2 MAVS MAX MAZ MB21D2 MBD1 MBD2
MBD3 MBD4 MBD5 MBD6 MBIP MBL2 MBLAC1 MBLAC2 MBNL1 MBNL2 MBNL3 MBOAT1 MBOAT2 MBOAT4 MBOAT7 MBP MBTD1 MBTPS1 MBTPS2 MC1R MC3R MC5R MCAM MCAT MCC
MCCC1 MCCC2 MCCD1 MCEE MCEMP1 MCF2L2 MCFD2 MCHR1 MCIDAS MCL1 MCM10 MCM2 MCM3 MCM3AP MCM3AP-AS1 MCM4 MCM5 MCM6 MCM7 MCM8 MCMBP MCOLN1 MCOLN2 MCOLN3 MCPH1
MCRIP1 MCRIP2 MCRS1 MCTP1 MCTS1 MCTS2 MCU MCUB MCUR1 MDC1 MDFI MDFIC MDGA1 MDH1 MDH1B MDH2 MDK MDM2 MDM4 MDN1 MDP1 ME1 ME2 ME3 MEA1
MEAF6 MECOM MECP2 MECR MED1 MED10 MED11 MED12 MED12L MED13 MED13L MED14 MED15 MED16 MED17 MED18 MED19 MED20 MED21 MED22 MED23 MED24 MED25 MED26 MED27
MED28 MED29 MED30 MED31 MED4 MED6 MED7 MED8 MED9 MEF2A MEF2B MEF2D MEG3 MEGF10 MEGF11 MEGF6 MEGF8 MEGF9 MEIG1 MEIOB MEIOC MEIS1 MEIS2 MEIS3 MELK
MELTF MELTF-AS1 MEMO1 MEN1 MEOX2 MEPCE MEPE MERTK MESD MESP1 MESP2 MEST MESTIT1 MET METAP1 METAP1D METAP2 METRN METRNL METTL1 METTL13 METTL14 METTL15 METTL16 METTL17
METTL18 METTL21A METTL21C METTL22 METTL23 METTL25 METTL26 METTL2A METTL2B METTL3 METTL4 METTL5 METTL6 METTL8 METTL9 MEX3A MEX3B MEX3C MEX3D MFAP1 MFAP2 MFAP3 MFAP3L MFAP4 MFF
MFGE8 MFHAS1 MFN1 MFN2 MFNG MFRP MFSD1 MFSD11 MFSD12 MFSD2A MFSD2B MFSD6 MFSD6L MFSD8 MGA MGARP MGAT1 MGAT2 MGAT4A MGAT4B MGAT4C MGAT5B MGC12916 MGC16025 MGC16275
MGC27382 MGC2889 MGC45800 MGC72080 MGLL MGME1 MGMT MGRN1 MGST1 MGST2 MGST3 MIA MIA-RAB4B MIA2 MIA3 MIAT MIB1 MIB2 MICAL1 MICAL2 MICAL3 MICALL1 MICALL2 MICOS10 MICOS10-NBL1
MICOS13 MICU1 MICU2 MICU3 MID1IP1 MIDEAS MIDN MIEF1 MIEF2 MIEN1 MIER1 MIER2 MIER3 MIF MIF4GD MIGA1 MIGA2 MIIP MILR1 MIMS1 MIMS2 MIMT1 MINAR1 MINDY1 MINDY2
